# TG(20:4(5Z,8Z,11Z,14Z)/20:3n6/20:4(5Z,8Z,11Z,14Z))

Organism: Homo sapiens
Source: Harmonizome dataset HMDB Metabolites of Enzymes
Set type: metabolite
Association: protein-metabolite associations by manual literature curation
Measurement: association by literature curation

Genes (34):
APOB, LIPA, LPL, CES1, MTTP, PNPLA4, LIPE, CPT1B, CPT1A, LIPG, DGAT2, PNLIP, CEL, MGLL, SLC27A1, PNPLA3, DGAT1, CETP, CPT2, APOA4, LIPF, MOGAT3, LIPC, P4HB, APOA1,
APOC3, APOA5, CD36, PLB1, APOE, PNLIPRP1, PNLIPRP2, MOGAT1, MOGAT2

Link: http://www.hmdb.ca/metabolites/HMDB54210
